fetal akinesia deformation sequence 2
Homo sapiens, GenCC gene-disease validity submissions

Identifier: MONDO:0100102

Genes (1):
- RAPSN (receptor associated protein of the synapse): strong (autosomal recessive, Labcorp Genetics (formerly Invitae)) PMID:18179903 PMID:18252226; definitive (autosomal recessive, G2P) PMID:11791205 PMID:18179903; strong (autosomal recessive, PanelApp Australia) PMID:18179903 PMID:18252226
